Organism: Homo sapiens
Source: DSigDB
Evidence: PubChem bioassay activity

Targets (1):
- TDP1 (tyrosyl-DNA phosphodiesterase 1): Potency 3.6626 uM; Potency 6.5131 uM

Compound: 1-(5-deoxypentofuranosyl)-5-fluoropyrimidine-2,4(1h,3h)-dione
